LINC01117
Homo sapiens, Enrichr library lncHUB lncRNA Co-Expression

Set type: genes whose expression correlates most with the named gene across public RNA-seq samples
Resource: https://amp.pharm.mssm.edu/lnchub/

Genes (100):
TTC9C, FTCDNL1, GPR39, ZNF503, IFITM3, FIBP, SAMD10, ZBTB46, SMKR1, IER5L, LYPD1, EVA1B, PGLS, ZNF771, KCNK15, VDAC2, DOK5, HIGD2A, RNF5, HOXB2, TATDN1, HOXD1, FTH1, SOX18, HOXC4,
CXXC5, LEMD1, COPS8, BCAM, SPON1, ZNF579, PRR7, ZNF580, HOXD4, DOK7, ADRA2C, CTXN1, RAI2, KLHL14, IFT70A, EMX2, NXNL2, MVB12A, FBXO16, ISYNA1, GET3, CCDC89, PRKRA, FUZ, HOXD8,
KLK8, PTGS1, AGBL5, ZFP92, WT1, IRF2BPL, FAM90A1, MTX2, IFT70B, ZNF467, ZNF628, CALHM2, KLK7, ERF, THAP8, OST4, ST6GALNAC5, HOXD9, PRRX2, CTU1, MUC16, MIF, CAVIN3, WIZ, RHEB,
MRPL33, CDKN2A, PARS2, TUSC1, PNOC, ENTREP3, HOXC5, NBDY, C20orf204, TMEM179B, LPAR3, HOXD3, PRSS21, LY6E, NPR1, SOX12, IFITM2, THSD4, LYPD6B, SUSD3, LTC4S, RPS10, NUAK2, OSGEPL1, FOLR1
